Organism: Homo sapiens
Source: Harmonizome dataset Pathway Commons Protein-Protein Interactions
Set type: interacting protein
Association: protein-protein associations from low-throughput or high-throughput protein-protein interaction data
Measurement: association by data aggregation

Genes (311):
TPH1, MAST4, PPA2, ZFHX3, TPP1, HOXA10, IGF2BP2, RUNX2, FOXC2, TMEM131L, H1-1, DDX47, FN1, SMTN, USP10, TNR, ARG1, SIPA1L3, SUCLG1, EPC1, MTRF1, CDC42EP1, BPTF, TRPM1, RUNX1,
EXOSC1, RBM10, TAF2, BAHCC1, PPIP5K2, ZC3H7B, TUBB3, CBFB, RFX7, CEP170, AGK, SACS, SGO2, CTR9, PADI2, XKRX, BUB1, SMC6, ST6GALNAC6, PSMC1, ADAMTS20, PSMA3, NOMO2, MCF2L2, PPP2R3B,
CKAP4, KANK2, LUZP1, MAP1A, FRMPD4, OTUD4, RAG1, ZC3H18, NAIP, SNX19, POLG, PDHA2, LRP1B, PGD, AIFM2, ETV6, MFHAS1, GEMIN5, SQOR, LOX, ALPK3, IMMT, SMARCA5, DPM1, TUFM,
RBFOX2, CALCOCO2, DDX24, IL1B, MAGI1, RPS16, LGALS1, CSMD2, CCM2L, RIMS2, TNPO1, TRABD2A, H3-3A, POLR3A, MCM4, DDX51, CACNA1G, MAP7D1, DUSP15, KIF20B, NRDC, KIAA0319, ABCA1, CROCC, FAF2,
PDLIM4, HNRNPC, RRP1B, MRPL14, DNAJB12, SETX, ITGAL, CHAF1B, MATN4, IL16, CFL1, ZNF541, UBTF, MYO18A, PHF6, DYNC1LI1, BRD10, MUC5AC, EHHADH, KALRN, CEP55, TUBA4A, ATP6V1D, H2BC14, AGPAT1,
GPR158, ARFGAP1, ARID5B, JUN, MAGEB10, RPS27L, HSPB1, ERP44, SLC25A10, SPATA31H1, PSMD2, SDHA, RBFA, ERBIN, FLNA, KARS1, ELFN1, GFPT1, ZBTB40, RPP30, HADHB, SYNE1, FRMD6, MAP3K5, XYLT1,
AHNAK2, YAF2, BRWD1, PLEKHH1, ABRA, HIRA, AHNAK, INSM1, ZNF586, ACTC1, ACACB, CNOT11, PTBP1, TDG, HSD17B4, PALD1, PML, LBX2, PRRC2A, MIDEAS, NCOR2, CDC26, MYO1D, LCN12, PLA2G4A,
RRM1, ADNP, GABRR1, HOXB5, PREX2, ZNF106, TMPRSS11A, TRRAP, UBA1, DIRAS2, SBNO2, WIPF1, H2AC4, TBL2, MRTFA, NFIL3, KMT2A, NUP98, MCTP2, HK1, ZNF354B, DNAH8, PDS5B, PLOD2, TXN,
CSF1, CLSTN1, DIP2B, BICRA, CYP2U1, APP, QPCTL, SUCLG2, NCOR1, ATP5PO, PRKAR1B, MAP3K1, FZD10, RPRD2, WDFY3, MIB1, NPC1L1, SEC11C, CNOT4, CPSF2, MED12L, FOSL2, GTF3C4, SHE, KIF12,
ANLN, MAP3K7, RAD50, PRR11, ARID4B, ZNF740, SHANK2, RPL26L1, MYC, SMYD4, ZBTB18, PCBP2, FAM117B, FERMT3, SH3RF1, LIMS1, ZZEF1, EP400, PITX2, RAB11FIP5, MUC3A, CNTN5, MAX, TNS2, TRAP1,
NAV3, KLF10, CAVIN3, ETV3, CDV3, DYNLRB1, ATM, SERPINH1, C4A, FZR1, OBSCN, LGALS7B, USP36, SAMD9L, CENPV, ABCA9, CLEC11A, GSK3B, DENND3, SNRPF, CYBA, RBM39, CTBP1, PHF20, H2AZ1,
FANCM, RPS21, CALD1, PKM, RPS2, HCFC2, DACT1, TNFRSF18, PRG4, FASTKD1, RALGAPA1, AP4B1, UBA52, POP4, MRGBP, ACACA, ABCB1, OPHN1, ZNF703, AJAP1, NPTX2, TUBB6, UQCRFS1, PFDN2, CDK5RAP2,
SNRPD2, KCNG3, TENM2, SDF4, USP48, DENND6B, TRAK1, ATP5F1C, NPR1, CFAP91, DHX58

Gene list: TEX2
testis expressed 2.  (NCBI Entrez Gene Database, 55852)
Link: http://www.ncbi.nlm.nih.gov/gene/55852
